# P8.aa

Organism: Caenorhabditis elegans
Source: Alliance of Genome Resources curated wild-type expression

post-embryonic cell of pedigree P8.aa

Genes expressed here (2):
- mab-5 (Homeobox protein mab-5): (Nematoda Life Stage, immunohistochemistry) PMID:8103754
- pag-3 (Zinc finger protein GFI1 homolog pag-3): (Nematoda Life Stage, immunohistochemistry) PMID:11923211

Identifier: WBbt:0007267
Parent terms: is a post-embryonic cell
